Organism: Homo sapiens
Source: DGIdb

Targets (56):
- ABAT (4-aminobutyrate aminotransferase): DTC, PharmGKB, TEND, TdgClinicalTrial
- ACADSB (acyl-CoA dehydrogenase short/branched chain): TdgClinicalTrial
- ALDH5A1 (aldehyde dehydrogenase 5 family member A1): inhibitor; ChEMBL, DTC, PharmGKB
- ANKK1 (ankyrin repeat and kinase domain containing 1): PharmGKB
- APEH (acylaminoacyl-peptide hydrolase): PharmGKB
- ATM (ATM serine/threonine kinase): JAX-CKB
- BAP1 (BRCA1 associated deubiquitinase 1): CIViC
- BCL2 (BCL2 apoptosis regulator): NCI
- BRAF (B-Raf proto-oncogene, serine/threonine kinase): JAX-CKB
- CACNA1C (calcium voltage-gated channel subunit alpha1 C): PharmGKB
- CACNA1D (calcium voltage-gated channel subunit alpha1 D): PharmGKB
- CACNA1F (calcium voltage-gated channel subunit alpha1 F): PharmGKB
- COL1A1 (collagen type I alpha 1 chain): PharmGKB
- COMT (catechol-O-methyltransferase): PharmGKB
- CPS1 (carbamoyl-phosphate synthase 1): PharmGKB
- CYP1A1 (cytochrome P450 family 1 subfamily A member 1): PharmGKB
- CYP1A2 (cytochrome P450 family 1 subfamily A member 2): DTC
- CYP2A6 (cytochrome P450 family 2 subfamily A member 6): PharmGKB
- CYP2C19 (cytochrome P450 family 2 subfamily C member 19): DTC
- CYP2C9 (cytochrome P450 family 2 subfamily C member 9): DTC
- CYP2D6 (cytochrome P450 family 2 subfamily D member 6 (gene/pseudogene)): DTC
- CYP3A4 (cytochrome P450 family 3 subfamily A member 4): DTC
- FAS (Fas cell surface death receptor): NCI
- GGT1 (gamma-glutamyltransferase 1): NCI
- GRIN2B (glutamate ionotropic receptor NMDA type subunit 2B): PharmGKB
- HDAC1 (histone deacetylase 1): inhibitor; DTC, GuideToPharmacology, PharmGKB, TALC
- HDAC10 (histone deacetylase 10): DTC
- HDAC11 (histone deacetylase 11): DTC, PharmGKB
- HDAC2 (histone deacetylase 2): inhibitor; DTC, TALC
- HDAC3 (histone deacetylase 3): inhibitor; DTC, TALC
- HDAC4 (histone deacetylase 4): inhibitor; DTC, TALC
- HDAC5 (histone deacetylase 5): inhibitor; DTC, TALC
- HDAC6 (histone deacetylase 6): DTC
- HDAC7 (histone deacetylase 7): inhibitor; DTC, TALC
- HDAC8 (histone deacetylase 8): inhibitor; DTC, TALC
- HDAC9 (histone deacetylase 9): inhibitor; DTC, PharmGKB, TALC, TTD, TdgClinicalTrial
- HLA-C (major histocompatibility complex, class I, C): PharmGKB
- IDH1 (isocitrate dehydrogenase (NADP(+)) 1): JAX-CKB
- LEP (leptin): NCI
- LEPR (leptin receptor): PharmGKB
- MC2R (melanocortin 2 receptor): NCI
- MTHFR (methylenetetrahydrofolate reductase): PharmGKB
- NR1I2 (nuclear receptor subfamily 1 group I member 2): PharmGKB
- OGDH (oxoglutarate dehydrogenase): PharmGKB
- OTC (ornithine transcarbamylase): PharmGKB
- POLG (DNA polymerase gamma, catalytic subunit): FDA
- PRKAA2 (protein kinase AMP-activated catalytic subunit alpha 2): PharmGKB
- RABEP1 (rabaptin, RAB GTPase binding effector protein 1): PharmGKB
- SH2B1 (SH2B adaptor protein 1): PharmGKB
- SMN1 (survival of motor neuron 1, telomeric): NCI
- SOD2 (superoxide dismutase 2): PharmGKB
- SST (somatostatin): NCI
- TSHB (thyroid stimulating hormone subunit beta): NCI
- UGT1A3 (UDP glucuronosyltransferase family 1 member A3): PharmGKB
- UGT1A5 (UDP glucuronosyltransferase family 1 member A5): PharmGKB
- XBP1 (X-box binding protein 1): PharmGKB

Compound: VALPROIC ACID
